GO term: isoleucine-tRNA ligase activity
Species: Drosophila melanogaster
Database: Gene Ontology annotations
Description: Catalysis of the reaction: L-isoleucine + ATP + tRNA(Ile) = L-isoleucyl-tRNA(Ile) + AMP + diphosphate + 2 H+.
Identifier: GO:0004822
Synonyms: isoleucyl-tRNA synthetase activity
Parent terms: is a aminoacyl-tRNA ligase activity
Aspect: molecular function
Evidence codes: IBA biological aspect of ancestor; IEA electronic annotation; TAS traceable author statement

Genes annotated directly (2):
- IleRS (Isoleucyl-tRNA synthetase): enables, TAS PMID:26761199; IEA; IBA
- IleRS-m (Isoleucyl-tRNA synthetase, mitochondrial): enables, TAS PMID:26761199; IEA; IBA
